# response to intra-S DNA damage checkpoint signaling

Organism: Candida albicans SC5314
Source: Gene Ontology annotations
Aspect: biological process
Evidence codes: IEA electronic annotation

A process that occurs in response to signals generated as a result of intra-S DNA damage checkpoint signaling.

Genes annotated directly (1):
- DNA2 (bifunctional ATP-dependent DNA helicase/ssDNA endodeoxyribonuclease): acts upstream of or within, IEA

Identifier: GO:0072429
Synonyms: intra-S DNA damage checkpoint effector process; response to signal involved in intra-S DNA damage checkpoint
Parent terms: is a response to DNA damage checkpoint signaling
